GO term: S-methyl-5-thioadenosine phosphorylase activity
Species: Homo sapiens
Database: Gene Ontology annotations
Description: Catalysis of the reaction: 5'-methylthioadenosine + phosphate = adenine + 5-methylthio-D-ribose 1-phosphate.
Identifier: GO:0017061
Synonyms: 5'-methylthioadenosine phosphorylase activity
Parent terms: is a purine-nucleoside phosphorylase activity
Aspect: molecular function
Evidence codes: IBA biological aspect of ancestor; IDA direct assay; IEA electronic annotation

Genes annotated directly (2):
- LACC1 (laccase domain multifunctional purine nucleosidase 1): enables, IDA PMID:31978345; IEA; IBA
- MTAP (methylthioadenosine phosphorylase): enables, IDA PMID:10404592; IDA PMID:3091600; IDA PMID:8687427; IEA; 1 more
